sporotrichosis
Rattus norvegicus, Alliance of Genome Resources disease annotations

A primary systemic mycosis that results in a systemic fungal infection, has material basis in Sporothrix schenckii in animals and humans and results in formation of red papule at the site of inoculation.

Identifier: DOID:14484
Synonyms: sporotrichoses
Parent terms: is a primary systemic mycosis; is a dermatomycosis
Evidence codes: IEP expression pattern

Associated genes (1):
- Ada (adenosine deaminase): marker, IEP PMID:22169893
